GO term: steroid biosynthetic process
Species: Nakaseomyces glabratus CBS 138
Database: Gene Ontology annotations
Description: The chemical reactions and pathways resulting in the formation of steroids, compounds with a 1,2,cyclopentanoperhydrophenanthrene nucleus; includes de novo formation and steroid interconversion by modification.
Identifier: GO:0006694
Synonyms: steroid anabolism; steroid biosynthesis; steroid formation; steroid synthesis; steroidogenesis
Parent terms: is a steroid metabolic process; is a lipid biosynthetic process
Child terms with annotated genes: sterol biosynthetic process (12); phytosteroid biosynthetic process (9)
Aspect: biological process
Evidence codes: IEA electronic annotation

Genes annotated directly (2):
- ERG26 (sterol-4-alpha-carboxylate 3-dehydrogenase (decarboxylating)): acts upstream of or within, IEA
- GRE2(B) (SDR family oxidoreductase): acts upstream of or within, IEA

Further genes annotated to more specific terms (12):
ROX1 ERG1 ERG3 ERG6 DAP1 UPC2A ERG9 ERG13 ERG4 ERG24 ERG11 HMG1
